GO term: 3' overhang single-stranded DNA endonuclease activity
Species: Candida parapsilosis CDC317
Database: Gene Ontology annotations
Description: Catalysis of the hydrolysis of ester linkages within 3' overhang single-stranded deoxyribonucleic acid by creating internal breaks.
Identifier: GO:1990599
Synonyms: 3' overhang single-stranded DNA endodeoxyribonuclease activity
Parent terms: is a single-stranded DNA endonuclease activity
Aspect: molecular function
Evidence codes: IEA electronic annotation

Genes annotated directly (1):
- RAD1 (ssDNA endodeoxyribonuclease): enables, IEA
